# type 2 angiotensin receptor binding

Organism: Macaca mulatta
Source: Gene Ontology annotations
Aspect: molecular function
Evidence codes: IEA electronic annotation

Binding to a type 2 angiotensin receptor.

Genes annotated directly (1):
- AGT (angiotensinogen): enables, IEA

Identifier: GO:0031703
Synonyms: AT2 receptor binding
Parent terms: is a angiotensin receptor binding
